Set: TG(18:4(6Z,9Z,12Z,15Z)/20:2n6/22:6(4Z,7Z,10Z,13Z,16Z,19Z))
Species: Homo sapiens
Database: Harmonizome dataset HMDB Metabolites of Enzymes
Link: http://www.hmdb.ca/metabolites/HMDB55463
Set type: metabolite
Association: protein-metabolite associations by manual literature curation
Measurement: association by literature curation

Genes (34):
PNPLA3 CPT2 DGAT1 CEL PNLIPRP2 MOGAT3 CD36 LIPF LIPA LIPG APOA5 APOC3 PNPLA4 CETP LIPC PLB1 MTTP LPL LIPE CPT1B APOA4 PNLIPRP1 CES1 APOA1 P4HB
CPT1A MOGAT2 SLC27A1 APOE APOB MOGAT1 PNLIP DGAT2 MGLL
